Organism: Sus scrofa
Source: miEAA, miRBase High confidence precursor

microRNAs (29):
ssc-mir-500 ssc-mir-542 ssc-mir-99a ssc-mir-30e ssc-mir-199a-1 ssc-mir-24-1 ssc-mir-199b ssc-mir-425 ssc-mir-140 ssc-mir-126 ssc-mir-142 ssc-mir-423 ssc-mir-574 ssc-mir-21 ssc-mir-365-2 ssc-mir-145 ssc-mir-199a-2 ssc-mir-28 ssc-mir-151 ssc-mir-214 ssc-mir-202 ssc-mir-30a ssc-mir-143 ssc-mir-27b ssc-mir-148a
ssc-mir-374a ssc-mir-455 ssc-mir-22 ssc-mir-708

microRNA set: High confidence set
